# MBD3L1 (methyl-CpG binding domain protein 3 like 1)

Organism: Homo sapiens
Source: RegNetwork

Targets (2):
- MBD2 (methyl-CpG binding domain protein 2)
- MBD3 (methyl-CpG binding domain protein 3)
